microRNA set: LRRC40
Species: Homo sapiens
Database: miEAA, NPInter mature

microRNAs (37):
- hsa-miR-126-3p
- hsa-miR-1297
- hsa-miR-141-3p
- hsa-miR-146a-3p
- hsa-miR-15b-3p
- hsa-miR-200a-3p
- hsa-miR-200c-3p
- hsa-miR-204-5p
- hsa-miR-211-5p
- hsa-miR-2276-3p
- hsa-miR-26a-2-3p
- hsa-miR-26b-3p
- hsa-miR-3065-3p
- hsa-miR-30a-3p
- hsa-miR-30b-3p
- hsa-miR-30c-1-3p
- hsa-miR-30d-3p
- hsa-miR-30e-3p
- hsa-miR-3145-3p
- hsa-miR-335-3p
- hsa-miR-374a-3p
- hsa-miR-374b-3p
- hsa-miR-454-3p
- hsa-miR-513a-3p
- hsa-miR-515-3p
- hsa-miR-519e-3p
- hsa-miR-548c-3p
- hsa-miR-548l
- hsa-miR-550a-3p
- hsa-miR-551b-3p
- hsa-miR-561-3p
- hsa-miR-576-3p
- hsa-miR-590-3p
- hsa-miR-617
- hsa-miR-623
- hsa-miR-633
- hsa-miR-944
